Organism: Homo sapiens
Source: HumanCyc, ConsensusPathDB

Genes (8):
- GALM (galactose mutarotase)
- ALDOB (aldolase, fructose-bisphosphate B)
- TKFC (triokinase and FMN cyclase)
- ALDOC (aldolase, fructose-bisphosphate C)
- TPI1 (triosephosphate isomerase 1)
- ALDOA (aldolase, fructose-bisphosphate A)
- KHK (ketohexokinase)
- SI (sucrase-isomaltase)

Pathway: sucrose degradation
